# Androgen insensitivity syndrome

Organism: Homo sapiens
Source: Enrichr library Rare Diseases GeneRIF Gene Lists
Set type: genes associated with a disease
Resource: https://www.ncbi.nlm.nih.gov/gene/about-generif

Genes (23):
- MAGEA11 (MAGE family member A11)
- HSD17B3 (hydroxysteroid 17-beta dehydrogenase 3)
- SHBG (sex hormone binding globulin)
- AMH (anti-Mullerian hormone)
- INHBB (inhibin subunit beta B)
- HSD17B1 (hydroxysteroid 17-beta dehydrogenase 1)
- APOD (apolipoprotein D)
- NR5A1 (nuclear receptor subfamily 5 group A member 1)
- NKX3-1 (NK3 homeobox 1)
- ESR1 (estrogen receptor 1)
- AR (androgen receptor)
- SRY (sex determining region Y)
- NCOA4 (nuclear receptor coactivator 4)
- HOXA5 (homeobox A5)
- F8 (coagulation factor VIII)
- ESR2 (estrogen receptor 2)
- LHCGR (luteinizing hormone/choriogonadotropin receptor)
- NCOA2 (nuclear receptor coactivator 2)
- SOX9 (SRY-box transcription factor 9)
- KAT7 (lysine acetyltransferase 7)
- NR3C1 (nuclear receptor subfamily 3 group C member 1)
- SRD5A2 (steroid 5 alpha-reductase 2)
- AKR1C3 (aldo-keto reductase family 1 member C3)
